pontocerebellar hypoplasia type 2A
Caenorhabditis elegans, Alliance of Genome Resources disease annotations

A severe pontocerebellar hypoplasia that is characterized by progressive microcephaly, chorea, epilepsy and hyperreflexia, has material basis in autosomal recessive inheritance of mutation in the TSEN54 gene.

Identifier: DOID:0060267
Synonyms: PCH2A; pontocerebellar hypoplasia with progressive cerebral atrophy; Volendam neurodegenerative disease
Parent terms: is a autosomal recessive disease; is a pontocerebellar hypoplasia type 2
Evidence codes: IEA electronic annotation

Associated genes (1):
- tsen-54 (tRNA-splicing endonuclease subunit Sen54 N-terminal domain-containing protein): implicated via orthology, IEA based on TSEN54 (Hsa)
